mating behavior (GO:0007617)
Homo sapiens, miEAA, GO Annotations indirect mature

microRNAs (85):
- hsa-let-7a-2-3p
- hsa-let-7a-5p
- hsa-let-7d-5p
- hsa-let-7g-3p
- hsa-miR-101-3p
- hsa-miR-106a-5p
- hsa-miR-106b-5p
- hsa-miR-1229-5p
- hsa-miR-1238-3p
- hsa-miR-1260b
- hsa-miR-1276
- hsa-miR-130a-3p
- hsa-miR-144-3p
- hsa-miR-15a-5p
- hsa-miR-15b-5p
- hsa-miR-16-5p
- hsa-miR-17-5p
- hsa-miR-190a-3p
- hsa-miR-195-5p
- hsa-miR-196a-5p
- hsa-miR-197-5p
- hsa-miR-20a-5p
- hsa-miR-222-3p
- hsa-miR-224-3p
- hsa-miR-297
- hsa-miR-298
- hsa-miR-302b-5p
- hsa-miR-302d-5p
- hsa-miR-3120-3p
- hsa-miR-3132
- hsa-miR-328-3p
- hsa-miR-3606-5p
- hsa-miR-3620-3p
- hsa-miR-3646
- hsa-miR-3662
- hsa-miR-3672
- hsa-miR-3688-3p
- hsa-miR-382-5p
- hsa-miR-3908
- hsa-miR-3924
- hsa-miR-423-3p
- hsa-miR-424-3p
- hsa-miR-424-5p
- hsa-miR-4311
- hsa-miR-4484
- hsa-miR-4495
- hsa-miR-455-3p
- hsa-miR-4698
- hsa-miR-4709-3p
- hsa-miR-4786-5p
- hsa-miR-484
- hsa-miR-490-5p
- hsa-miR-497-5p
- hsa-miR-500a-5p
- hsa-miR-5011-5p
- hsa-miR-504-5p
- hsa-miR-5093
- hsa-miR-520c-3p
- hsa-miR-522-3p
- hsa-miR-532-3p
- hsa-miR-545-5p
- hsa-miR-548a-3p
- hsa-miR-548ad-3p
- hsa-miR-548ar-3p
- hsa-miR-548az-3p
- hsa-miR-548e-3p
- hsa-miR-548f-3p
- hsa-miR-551b-5p
- hsa-miR-5582-3p
- hsa-miR-5584-5p
- hsa-miR-567
- hsa-miR-5696
- hsa-miR-579-3p
- hsa-miR-583
- hsa-miR-6073
- hsa-miR-6502-3p
- hsa-miR-6504-3p
- hsa-miR-664b-3p
- hsa-miR-670-3p
- hsa-miR-6780a-3p
- hsa-miR-6838-5p
- hsa-miR-6864-3p
- hsa-miR-6881-3p
- hsa-miR-7111-3p
- hsa-miR-944
